Gene list: TG(24:1(15Z)/20:0/20:4(8Z,11Z,14Z,17Z))
Species: Homo sapiens
Database: Harmonizome dataset HMDB Metabolites of Enzymes
Link: http://www.hmdb.ca/metabolites/HMDB51992
Set type: metabolite
Association: protein-metabolite associations by manual literature curation
Measurement: association by literature curation

Genes (34):
APOA1, APOA4, APOA5, APOB, APOC3, APOE, CD36, CEL, CES1, CETP, CPT1A, CPT1B, CPT2, DGAT1, DGAT2, LIPA, LIPC, LIPE, LIPF, LIPG, LPL, MGLL, MOGAT1, MOGAT2, MOGAT3,
MTTP, P4HB, PLB1, PNLIP, PNLIPRP1, PNLIPRP2, PNPLA3, PNPLA4, SLC27A1
